# respiratory syncytial virus infectious disease

Organism: Saccharomyces cerevisiae S288C
Source: Alliance of Genome Resources disease annotations
Evidence codes: IEA electronic annotation

A viral infectious disease that results in infection located in upper respiratory tract or located in lower respiratory tract, has material basis in Human respiratory syncytial virus (Orthopneumovirus hominis), which is transmitted by droplet spread of nasal secretions from an infected person while coughing or sneezing, or transmitted by contaminated fomites. The infection has symptom runny nose, has symptom fever, has symptom cough, has symptom wheezing, and has symptom respiratory distress.

Associated genes (1):
- VPS1 (dynamin-like GTPase VPS1): implicated via orthology, IEA based on MX1 (Hsa)

Identifier: DOID:1273
Synonyms: respiratory syncytial virus; respiratory syncytial virus infection; RSV; RSV infection; RSV infectious disease
Parent terms: is a Pneumovirus Infections; is a Respiratory Tract Infections; is a viral infectious disease
